Organism: Sus scrofa
Source: Gene Ontology annotations
Aspect: molecular function
Evidence codes: IBA biological aspect of ancestor; IEA electronic annotation

Genes annotated directly: enables, IEA (7):
- KDM1A
- JMJD6
- KDM4B
- PHF8 (PHD finger protein 8)
- KDM6A
- PHF2 (PHD finger protein 2)
- KDM4A

Shown not to apply (1):
- JARID2 (jumonji and AT-rich interaction domain containing 2): enables, IBA

Further genes annotated to more specific terms (22):
A0A287A468, A0A287AC28, A0A8W4FPJ7, HR, I3L6E6, I3LDQ8, JMJD1C, KDM1B, KDM2A, KDM3A, KDM3B, KDM4C, KDM5A, KDM5B, KDM5C, KDM5D, KDM6B, KDM7A, RAD23A, RAD23B, RIOX1, RSBN1

GO term: histone demethylase activity
Catalysis of the removal of a methyl group from a histone.
Identifier: GO:0032452
Parent terms: is a protein demethylase activity; is a histone modifying activity
Child terms with annotated genes: histone H3 demethylase activity (26); histone H4 demethylase activity (8)
